# extrinsic component of membrane

Organism: Caenorhabditis elegans
Source: Gene Ontology annotations
Aspect: cellular component
Evidence codes: TAS traceable author statement

The component of a membrane consisting of gene products and protein complexes that are loosely bound to one of its surfaces, but not integrated into the hydrophobic region.

Genes annotated directly (1):
- wee-1.3 (Membrane-associated tyrosine- and threonine-specific cdc2-inhibitory kinase wee-1.3): located in, TAS PMID:16421191

Further genes annotated to more specific terms (51):
aap-1, age-1, apr-1, bar-1, bec-1, clk-1, coq-1, coq-3, coq-4, coq-5, coq-6, epg-8, F41H10.4, goa-1, gpa-1, gpa-10, gpa-11, gpa-12, gpa-13, gpa-14, gpa-15, gpa-16, gpa-17, gpa-18, gpa-2,
gpa-3, gpa-4, gpa-5, gpa-6, gpa-7, gpa-8, gpb-1, gpb-2, gpc-1, gpc-2, gsa-1, hmp-1, hmp-2, hmr-1, jac-1, odr-3, par-3, par-6, spg-20, T23G11.7, tom-1, unc-11, vps-15, vps-34, wrm-1,
Y34B4A.2

Identifier: GO:0019898
Synonyms: extrinsic to membrane; peripheral membrane protein
Parent terms: is a cellular anatomical structure; part of membrane
Child terms with annotated genes: phosphatidylinositol 3-kinase complex (8); extrinsic component of plasma membrane (34); extrinsic component of organelle membrane (10)
